Pan-macrophage, Brain, Glioma
Homo sapiens, CellMarker 2.0

Papers: A distinct microglial subset at the tumor–stroma interface of glioma. Glia 2021 (PMID 33704822)
Tissue: Brain
Condition: Glioma

Marker genes (1):
- F4/80: experiment (PMID 33704822)
